Organism: Homo sapiens
Source: GenCC gene-disease validity submissions

Genes (1):
- DYSF (dysferlin): strong (autosomal recessive, Labcorp Genetics (formerly Invitae)) PMID:20301480; supportive (autosomal recessive, Orphanet) PMID:20301582

Disease: autosomal recessive limb-girdle muscular dystrophy type 2B
Identifier: MONDO:0009676
